Organism: Xenopus tropicalis
Source: Gene Ontology annotations
Aspect: biological process
Further genes annotated only to more specific terms: 312
Evidence codes: IEA electronic annotation

Genes annotated directly (1):
- lmod2 (leiomodin 2): acts upstream of or within, IEA

GO term: supramolecular fiber organization
A process that is carried out at the cellular level which results in the assembly, arrangement of constituent parts, or disassembly of a supramolecular fiber, a polymer consisting of an indefinite number of protein or protein complex subunits that have polymerised to form a fiber-shaped structure.
Identifier: GO:0097435
Parent terms: is a cellular component organization
Child terms with annotated genes: actin filament organization (180); microtubule depolymerization (9); myofibril assembly (33); myosin filament organization (1); cytoplasmic microtubule organization (30); intermediate filament organization (54); microtubule polymerization (21); elastic fiber assembly (5)
